enhanced long-term potentiation
Rattus norvegicus, Rat Genome Database, Mammalian Phenotype annotations

greater than the normal persistent robust synaptic response induced by synchronous stimulation of pre- and postsynaptic cells

Identifier: MP:0003008
Synonyms: enhanced long term potentiation; enhanced LTP
Parent terms: is a abnormal long-term potentiation

Genes whose perturbation gives this phenotype (1):
- Prkcz (protein kinase C, zeta): PMID:15728837
